# Dentures 6149 6

Organism: Homo sapiens
Source: Enrichr library UK Biobank GWAS v1
Set type: genes mapped to variants associated with a trait
Resource: https://www.ukbiobank.ac.uk/tag/gwas/

Genes (63):
ABHD16A, ALKAL2, AMY1C, ASCC2, ATP6V0A1, C6orf15, CA12, CARMIL1, CBX1, CDK12, CHRNB4, DMRTA1, EFNA3, EPHB3, ERCC1, FGF10, FOXL1, GRM4, H1-3, H2BC11, H4C12, H4C5, H4C8, HDX, HERC1,
HLA-DQA1, HLA-DQB1, HLA-G, IER3, JADE2, KCNH8, LRATD2, MAMSTR, MRPL33, NEO1, OR12D3, OR2B6, OR2J2, PHEX, PINX1, PITX1, POM121L2, POU5F1, PRUNE2, RARB, RNF5, ROBO1, RPP21, SALL1, SCAND3,
SIGLEC5, SLC17A4, SLF2, SLITRK2, TAP2, TNKS, TRIM16L, TRIM27, TSBP1, WNT10A, ZEB2, ZNF184, ZSCAN31
